Relations of Homo sapiens RAB3GAP2 in MSigDB transcription factor motif sets, through Pathway Commons

RAB3GAP2 has its expression controlled by ETV4; NR3C1; STAT5A; STAT6.